# abnormal respiratory function

Organism: Rattus norvegicus
Source: Rat Genome Database, Mammalian Phenotype annotations

anomaly in any measure of the processes involved in respiration

Genes whose perturbation gives this phenotype (1):
- Tbc1d1 (TBC1 domain family member 1): PMID:28808062

Further genes annotated to more specific terms (2):
Mecp2, Tardbp

Identifier: MP:0002327
Parent terms: is a abnormal respiration
Child terms with annotated genes: abnormal breathing pattern (2)
